Set: Liver cancer
Species: Homo sapiens
Database: Enrichr library Jensen DISEASES
Set type: genes associated with a disease
Resource: http://diseases.jensenlab.org/

Genes (597):
TNR, DSCAM, ZSWIM2, OR5AR1, C2, MICA, PTPRC, DOCK8, FAT2, GOLGB1, SCG2, PCDH10, COL5A1, ATP13A5, AFF2, SNX18, BIRC6, SCN10A, LRRIQ1, LAMB1, MCM9, KMT2C, FAT3, PCDH15, RIOK2,
ACACA, KIF1B, TNRC18, GABRG2, NTRK2, NUMA1, MUC5B, MKI67, HCRTR2, CFAP54, SLITRK5, MYO10, CNTNAP2, ADGRB3, NEB, HLA-DQA2, TNRC6B, MUC17, COL6A1, UBR3, HNF1A, PDE4DIP, MYO9A, PLCE1, MUC2,
PROX1, LRP1B, JPH3, FHOD3, CNTNAP5, DNAH3, TENM4, SCN7A, PCDHB13, FMN1, ARHGAP5, SLC39A10, KNDC1, PRR12, DCHS1, ABCC6, IQGAP2, PKHD1L1, ZNF536, MYO18B, IGFN1, G6PC1, PCDH18, FLNB, HIVEP3,
ADAMTS20, FRAS1, CSMD3, NFKB1, SULF1, AMPH, BSN, PLEKHG4, ADGRL3, TRPM6, CDKN2A, RELN, ALB, PCDHAC2, KCNA4, PLEC, PLCL1, CACNA2D3, CLTC, COL12A1, LMTK3, LRRTM1, PCDHA5, HGF, BAZ2B,
ROBO2, DNMT3A, GLI3, ARID2, GON4L, EIF2AK4, FREM1, KIAA1217, ZNF469, GRIA4, DNAH5, SLC1A6, IGF1R, NPAP1, RSPH6A, PLA2R1, ABCA13, RYR3, DDX60, CDH9, KCNH8, YES1, EPHA5, ZGRF1, HSPG2,
ADCY8, GRIA1, PXDN, POM121L2, BRWD1, LYST, PEG3, CUL9, OXR1, CCSER1, DNAH8, TRANK1, PKN2, TANC2, EPHA6, CADM2, LRP2, VPS13A, NLRP7, BOD1L1, MYCBP2, DNAH17, PRTG, HMCN1, NIPBL,
PIK3CA, NALCN, ITGA1, ITPR1, GNAS, SETX, DNAH10, SLC5A7, BRCA2, BOC, HEATR5B, AHNAK, STARD9, TTN, GRIK4, VAV3, NUFIP1, SF3B1, CUX1, CNTN1, CSMD2, FAT4, SCN5A, EVC2, ZFHX2,
ZFHX4, FRY, DOCK7, PCDHA13, HECW1, ASXL3, TNS2, COL11A1, DENND1A, PLEKHA5, APOB, CSMD1, FLRT2, SCN2A, KDR, ODAD2, ADGRG4, LRFN5, CRACD, SAMD9L, FGFR2, EVPL, NEXMIF, KIF1A, SMCHD1,
EFCAB11, LATS1, UNC5C, ADCY2, MACC1, MUC4, SCAF4, MYH13, PIK3R4, MDGA2, NID1, PKHD1, GLB1, SYVN1, DYNC2H1, OCLN, PCDHB4, SDK1, DMXL2, LRFN2, HERC1, NCOR2, SMARCA4, ATXN2, NRXN1,
TPR, ADGRE1, DEPDC5, TENM2, PLCB1, LAMA5, SPTA1, RIMS2, TRIP11, TMEM132D, CDH18, UNC79, LAMA2, TLN2, RYR2, OBSCN, DOCK4, STAB2, GRM4, TM9SF4, FREM2, RIPOR2, RTTN, MED13L, TG,
RYR1, MET, EDNRB, CDC42BPA, VCAN, NBAS, COL6A5, MMUT, ARID1A, RP1, SCN1A, ZNF85, HYDIN, SI, ABCC1, ABCA1, ITPR3, KMT2D, SYNRG, DCHS2, COL6A3, CFAP44, TCHH, BPTF, MYO6,
ADAMTSL1, MUC19, PRKD1, VWDE, AGAP2, PCDHGA2, IGSF1, NFE2L2, NALF1, GPR27, SYCP2, SMARCA2, CLCA2, XIRP2, NID2, NRXN3, THBS2, IGSF10, DNAH9, HIVEP1, PLXNA4, BRAF, KIF15, UBR4, C3,
ANKHD1, CPS1, ZFPM2, MAGI2, SPECC1L, SLC9C1, MAP2, VWA5B1, DNAH2, SLC12A5, SACK1B, MCTP2, OTOP1, FBXO38, KAT6A, PCDHGA7, MED13, PTPRQ, GABRB2, PRKCB, CD5L, MMP16, ZFHX3, DNAH12, HACE1,
DNAH6, PKD1L1, DOCK2, ADGB, PREX1, CNOT3, SALL3, BDP1, CACNA1E, MYLK, UNC80, ROBO1, VPS13D, SNTG2, KEAP1, LAMA1, MLL4, GRM8, CNTN6, JAK1, RPRD2, XRN1, DYNC1H1, THRAP3, MAP1B,
SLITRK1, WDR33, ERBB4, KDM3B, MYH6, ITGA8, PEAK1, PIK3C2G, ATM, DSP, TOPAZ1, UNC13C, SYTL2, BUB1B, AXIN1, NBEA, DHX34, NRXN2, ATP8B3, AHNAK2, ABCB5, VPS13C, CACTIN, TENM3, ALMS1,
CARD11, MACF1, TF, PARD3, ADGRV1, POT1, ESPNL, PAK5, MCTP1, PCDH7, XIRP1, BMP5, ZNF366, MDN1, PAM, FAM193A, PKP4, NOTCH2, SPHK2, DNAH11, TPTE, CFAP61, KCNQ3, PTEN, APBA2,
ARHGEF40, KRAS, GRID1, GFM1, SYNE1, CHD8, NFAT5, SHANK1, HLA-DQA1, SORCS1, ACAN, ANO4, NOTCH3, CDH11, ZNF91, UTRN, ALS2, MYH10, IDH1, POM121L12, SPEF2, PDZD2, NF1, KCNA5, VPS35L,
NCAM1, DICER1, ASH1L, SVEP1, DMXL1, MYH2, CELSR1, PTPRB, SEMA3E, DST, AGBL1, TRPM5, FBN2, USP28, PACS2, ZNF250, PRUNE2, CACNA1A, TDRD15, RAD50, PCDHA2, EPHA4, DIAPH3, DOP1B, MYO15A,
WNK2, SPHKAP, GPR158, CHD2, TNRC6A, CACNA1C, ZNF804B, CELSR2, JPH1, OTOF, MME, TEX15, CTNND2, RBL2, HTT, RPS6KA3, PAPPA, DNAH1, PREX2, BLTP1, PDZRN3, GRIK1, LIMCH1, KCNH5, PRP4K,
KALRN, JMJD1C, VPS13B, GRM6, TSC2, COL22A1, NOTCH1, MYO1H, ZNF717, NRG3, NES, ZNF831, BRCA1, PCLO, DMD, SRCAP, SLC4A11, SETD2, CFAP46, ZSCAN18, STK31, MED12L, MALRD1, CNOT1, TP53,
ZEB2, FMN2, SON, HECTD1, COBL, CACNA1I, SACS, ANK3, ACVR2A, PNMA8B, UBR2, DNAH7, KIF4B, COL24A1, CECR2, GRM7, KCNU1, NAV3, MEF2A, CUL5, CD22, PTPRS, FASN, ZSWIM8, CTNNB1,
SYDE2, FLG, CYFIP1, HELZ, DCC, APC, OR10K1, TNXB, KMT2A, EHBP1, TRRAP, F8, KDM3A, CDH8, ATRX, SLC4A10, MYH7, CEP295, THSD7B, LRP1, TAF1L, USP34, ABCB4, CHD6, ZNF462,
ERC2, PHRF1, SPDL1, SLC44A5, RNF213, FSTL4, DNAH14, TTC13, MGAM, TRIO, STXBP5L, BRINP3, MUC16, USH2A, REV3L, C5, EFCAB5, PRRC2C, EYS, MMRN1, ANK2, ACP3, KANSL1, COL4A5, ADAMTS12,
SND1, LRP6, SYNE2, TTC17, RUNX1T1, MAML2, MAST4, SETD5, TRIP12, PDHA2, ABCC2, WDFY3, SPTBN1, CUBN, PCDHA7, MUSK, FSTL5, MXRA5, ABCC4, COL4A1, ATP10A, UBR5
